Organism: Saccharomyces cerevisiae S288C
Source: Saccharomyces Genome Database phenotype annotations

Genes whose perturbation gives this phenotype (1):
- ADE12 (adenylosuccinate synthase): null, classical genetics, severe decrease in intracellular nucleotide pools; dCTP, dATP, and dGTP levels were almost undetecta PMID:40331943

Phenotype: chemical compound accumulation: decreased (2'-deoxyribonucleoside 5'-triphosphate)
Parent terms: is a chemical compound accumulation: decreased
